HuBMAP ASCT+B Augmented with RNA-seq Coexpression
Organism: Homo sapiens
Source: Harmonizome
Anatomical structure and cell type biomarker annotations from the HuBMAP ASCT+B tables, augmented with RNA-seq coexpression data from ARCHS4

Prostate gland_CT1_neuroendocrine epithelia: CHGA, GRP, SCG2
Brain_CT2_MGE 242: ADAMTSL1, FBN2, MCUB, MME, SOX6
Brain_CT2_ULIT 133: ADAMTS17, POU6F2, RORB, TRPC3
Placenta_CT1_lymphatic endothelial cell: PDPN, PECAM1
Brain_CT2_MSN 211: DRD1, PTPRQ
Spleen_CT2_Splenic Pericyte: NGFR
Brain_CT2_Splat 409: GLP1R, ST18, TAC3
Brain_CT2_CBI 302: CPLX4
Brain_CT2_MSN 208: PENK, SH3RF2
Brain_CT2_Splat 421: ESR1, STK32B
Brain_CT2_EMSN 224: ALK, FOXP2, RXFP1, TACR1
Brain_CT2_Thex 452: HPSE2, ITM2A, PVALB
Brain_CT2_CGE 294: ABI3BP, VIP
Knee_CT2_Effector Chondrocyte: CHAD, IGFBP7, STC2
Brain_CT2_L5ET 115: CSN1S1
Brain_CT2_MSN 212: PENK
Brain_CT2_CGE 285: PENK, VIP
Brain_CT2_URL 297: RBP3
Brain_CT2_Astro 63: CRYAB, GFAP
Brain_CT2_Amex 406: CARTPT, IRAG2, RXFP2
Brain_CT2_MSN 218: DRD3, MME
Brain_CT2_CA13 179: COL24A1, COL5A2
Heart_CT1_capillary endothelial cell: ABCC9, KCNJ8, PECAM1
Brain_CT2_DLIT 148: ADAMTS3, MCUB, POU6F2
Small intestine_CT1_NK cell: B3GAT1, KLRK1, NCAM1
Brain_CT2_DLCT6b 106: ANTXR1, COL1A1, COL3A1, COL4A1, EDNRA
Large intestine_CT1_adipocyte: S100B
Brain_CT2_Splat 235: NOS1, NPY
Brain_CT2_CGE 282: ADAM33, COL1A2, DCN, MRGPRF, PODN
Brain_CT2_Splat 371: BNC2, CPA6, NPSR1
